Organism: Rattus norvegicus
Source: Reactome, Enrichment Map gene sets
Note: members projected from human orthologs

Genes (152):
Aaas, Ar, Aurkb, Birc5, Blm, Bmi1, Brca1, Casp8ap2, Cbx2, Cbx4, Cbx8, Cdca8, Cetn2, Ctbp1, Daxx, Ddx17, Ddx5, Dnmt1, Dnmt3b, Eid3, Ep300, Esr1, Foxl2, H4c1, Hdac1,
Hdac2, Hdac4, Herc2, Hic1, Hnrnpc, Hnrnpk, Ikbke, Ikbkg, Incenp, Ing2, L3mbtl2, Mageb10, Mbd1, Mdc1, Mdm2, Mitf, Mrtfa, Mta1, Ncoa1, Ndc1, Nfkb2, Nfkbia, Nop58, Npm1, Nr1h2,
Nr1h3, Nr1h4, Nr1i2, Nr3c1, Nr3c2, Nr5a1, Nr5a2, Nrip1, Nsmce1, Nsmce2, Nsmce4a, Nup107, Nup133, Nup153, Nup155, Nup160, Nup188, Nup205, Nup210, Nup214, Nup35, Nup37, Nup42, Nup43, Nup50,
Nup54, Nup58, Nup62, Nup85, Nup88, Nup93, Nup98, Park7, Parp1, Pcgf2, Pcna, Pgr, Phc1, Phc2, Phc3, Pias1, Pias2, Pias3, Pias4, Pml, Pom121, Ppara, Rad21, Rad52, Rae1,
Ranbp2, Rangap1, Rara, Rela, Ring1, Rnf168, Rnf2, Rora, Rpa1, Rwdd2b, Rxra, Sae1, Safb, Satb1, Satb2, Scml2, Sec13, Senp1, Senp2, Senp5l1, Sin3a, Smc1a, Smc3, Smc5, Smc6,
Sp100, Sp3, Stag1, Stag2, Sumo1, Sumo2, Sumo3, Suz12, Tdg, Tfap2c, Thra, Thrb, Top1, Top2a, Top2b, Topors, Tp53bp1, Tpr, Trim27, Uba2, Ube2i, Uhrf2, Vdr, Vhl, Xpc,
Xrcc4, Zbtb35

Pathway: SUMOylation
Identifier: 10186241
